# canonical Wnt signaling pathway involved in negative regulation of apoptotic process (GO:0044336)

Organism: Rattus norvegicus
Source: miEAA, GO Annotations indirect mature

microRNAs (4):
- rno-miR-96-5p
- rno-miR-182
- rno-miR-18a-5p
- rno-let-7a-5p
